microRNA set: heart valve development (GO:0003170)
Species: Mus musculus
Database: miEAA, GO Annotations indirect mature

microRNAs (29):
mmu-let-7b-5p, mmu-miR-124-3p, mmu-miR-124-5p, mmu-miR-145a-5p, mmu-miR-149-5p, mmu-miR-15a-5p, mmu-miR-16-5p, mmu-miR-17-5p, mmu-miR-202-3p, mmu-miR-202-5p, mmu-miR-20a-5p, mmu-miR-218-5p, mmu-miR-30a-5p, mmu-miR-30c-5p, mmu-miR-30e-5p, mmu-miR-343, mmu-miR-3473c, mmu-miR-466d-5p, mmu-miR-466h-5p, mmu-miR-466i-5p, mmu-miR-466j, mmu-miR-466k, mmu-miR-466l-5p, mmu-miR-466m-5p, mmu-miR-466n-5p,
mmu-miR-669m-5p, mmu-miR-703, mmu-miR-712-5p, mmu-miR-92a-3p
